# myristoyl-CoA ligase activity

Organism: Candida parapsilosis CDC317
Source: Gene Ontology annotations
Aspect: molecular function
Evidence codes: IEA electronic annotation

Catalysis of the reaction: ATP + myristic acid + CoA = AMP + diphosphate + myristoyl-CoA.

Genes annotated directly (1):
- FAA4 (long-chain fatty acid-CoA ligase): enables, IEA

Identifier: GO:0090432
Synonyms: myristoyl-CoA synthetase activity
Parent terms: is a long-chain fatty acid-CoA ligase activity
